Organism: Rattus norvegicus
Source: Reactome, Enrichment Map gene sets
Note: members projected from human orthologs

Genes (86):
Mrpl40, Mrps22, Mrpl38, Mrpl17, Mrpl28, Mrps16, Mrpl45, Mrpl14, Mrpl22, Mrps17, Mrps23, Mrpl37, Eral1, AC132020.1, Mrps26, Mrpl3, Mrps10, Mrpl9, Mrpl32, Mrpl12, Chchd1, Mrps6, Mrpl51, Mrpl33, Mrps33,
Mrps24, Mrps11, Mrpl55, Mrpl2, Oxa1l, Mrps7, Mrps35, Mrps25, Dap3, Kgd4, Mrpl35, Mrps5, Mrpl23, Mrpl13, Mrps34, Mrps27, Mrpl50, Mrpl39, Mrps18c, Mrpl54, Mrpl11, Mrps9, Mrpl42, Mrpl27, Mrpl57,
Mrpl46, Ptcd3, Mrpl58, Mrpl21, Malsu1, Mrps14, Mrps18a, Mrps21, Mrpl18, Mrpl36, Mrpl34, Mrpl19, Mrps15, Mrpl20, Mrps2, Mrps28, Mrpl1, Mrpl43, Mrpl41, Mrpl44, Gadd45gip1, Mief1, Ndufab1, Mrpl49, Mrpl16,
Mrpl47, Mrps31, Mrps12, Mrps30, Mrpl10, Mrps18b, Mrpl15, Mrpl30, Mrpl4, Mrpl48, Mrpl24

Pathway: Mitochondrial ribosome-associated quality control
Identifier: R-RNO-9937383.1
